Organism: Homo sapiens
Source: Harmonizome dataset TargetScan Predicted Nonconserved microRNA Targets
Set type: microRNA
Association: target gene-microRNA associations predicted using nonconserved miRNA seed sequences
Measurement: association by computational motif search

Genes (219):
PKD2 COL3A1 YRDC GPR17 C6 PROSER1 RNASE13 SNW1 SNX30 CWC22 SPIDR RFX5 CHAC1 MICOS10 KLK7 BRME1 PTGER4 DYNC1I2 CLEC1A CDKL4 SRPX PSMF1 KRT40 IDS NOTCH4
HDAC9 DCC RETSAT UBE2L3 SLC47A1 PPP1CC KIF1B ZNF732 ARFGEF1 STK38L CCAR2 ADAMDEC1 NMUR1 NKD2 LEKR1 MTRR ATP1B2 C8orf44 DUXA BMP8A PRKAA1 IFT80 ZNF780B SLC30A10 CRNKL1
DSCR4 RPAP3 H4C6 TBL3 LOC100507462 CYYR1 CCDC89 POLH GAPT PAIP2 CD74 PAFAH1B2 RASGEF1B RFTN2 ALDH1A2 TBX18 NDFIP1 ZDHHC9 ADAMTS5 TRPS1 CHST15 MCMDC2 BCAM IL20RA ST6GALNAC3
ABCE1 ZNF117 RTL9 LINC02914 MAP3K7CL CFAP300 LHFPL2 TRPC5OS NOP10 MIMS1 RPP14 OCSTAMP BDH1 FCF1 POLR3K TC2N RAD51B DPH6 GPATCH8 DKK2 ERO1A FBXL22 PNPT1 MDGA2 PEF1
TCAIM EPHA4 WDR59 CUBN DIP2B EPB41L3 CREG1 GGPS1 NUP88 SLC6A17 ZNF829 ZFP36 ZBTB11 STAM NCAPG2 BRAP NHSL1 RAB11FIP1 PRLR RPP30 LIMS1 EYS PDE7B TADA3 IL1RAP
LINC02872 ASB14 C18orf54 NHLRC2 PDE5A SLC25A26 EEF1AKMT3 METTL4 LSM2 PRKD3 LRRIQ3 ATG3 RAPGEFL1 USP10 CEP15 ROPN1B ROPN1 UTP23 BRCC3 ITM2B ZNF248 AP4E1 YWHAQ SNTN CDH26
ALDH1A1 GPC6 C8orf74 COX15 CCDC85C RABGGTB SERINC1 SERINC3 SPART CFAP44 ZNF33A PIF1 ASAH1 PRRX1 ZNF572 MR1 HPS5 EFHC2 NT5DC1 SLC2A2 MTHFD2L ZNF716 PGLYRP4 SCN4B ZSCAN18
TBC1D32 EEIG2 TYMSOS KIF5C DSP MTSS2 ZNF813 ARL5B SCMH1 MRRF USP1 ZNF142 IL1A FAM177A1 DCLRE1C EFNA5 AGFG2 DDN ANP32A ECT2L CCSAP BTN3A2 BTN3A3 MED20 PPP1R3A
KIAA0408 GK5 NUGGC MEF2A ERI2 HAGH TCF24 TIGD6 ACSL3 SNX13 IRGQ FOXJ2 PLCH1 ZNF33B FAM81A RASD2 ITFG2 ACSM2A CALCRL

Gene list: hsa-miR-3115
Link: http://www.targetscan.org/cgi-bin/targetscan/vert_70/targetscan.cgi?mirg=hsa-miR-3115
